GART (Homo sapiens): relations recorded in MSigDB transcription factor motif sets

GART has its expression controlled by CUX1; ELK1; HNF4A; MAZ; NRF1; PCBP1; RXRB; ZEB1.